# desmosterolosis

Organism: Rattus norvegicus
Source: Alliance of Genome Resources disease annotations
Evidence codes: IEA electronic annotation

A lipid metabolism disorder characterized by multiple congenital anomalies, developmental delay, intellectual disability, and elevated levels of the cholesterol precursor desmosterol that has material basis in homozygous or compound heterozygous mutation in the DHCR24 gene on chromosome 1p32.

Associated genes (1):
- Dhcr24 (24-dehydrocholesterol reductase): implicated via orthology, IEA based on DHCR24 (Hsa), Dhcr24 (Mmu)

Identifier: DOID:0070654
Synonyms: DHCR24-related condition
Parent terms: is a autosomal recessive disease; is a syndromic intellectual disability; is a lipid metabolism disorder; is a Multiple Abnormalities
